GO0044295 axonal growth cone
Homo sapiens, miEAA, miRWalk GO mature

microRNAs (31):
hsa-miR-92b-3p, hsa-miR-135a-5p, hsa-miR-196a-5p, hsa-miR-760, hsa-miR-197-3p, hsa-miR-218-5p, hsa-miR-23a-3p, hsa-miR-106b-5p, hsa-miR-155-5p, hsa-miR-615-3p, hsa-miR-191-3p, hsa-miR-18a-3p, hsa-miR-328-3p, hsa-miR-877-3p, hsa-miR-192-5p, hsa-miR-149-5p, hsa-miR-21-5p, hsa-miR-27a-3p, hsa-miR-210-3p, hsa-miR-135b-5p, hsa-miR-148a-3p, hsa-miR-186-5p, hsa-miR-423-5p, hsa-miR-92a-3p, hsa-miR-99b-3p,
hsa-miR-484, hsa-miR-346, hsa-miR-17-5p, hsa-miR-16-5p, hsa-miR-215-5p, hsa-miR-744-5p
